Organism: Homo sapiens
Source: Harmonizome dataset GWASdb SNP-Disease Associations
Set type: disease
Association: gene-disease associations by manual GWAS curation
Measurement: genetic association by data aggregation from genome-wide association and other genetic association studies

Genes (56):
DAZAP1, SLC9C2, PRKCH, CDK1, NOS1AP, NALF1, ALOX5AP, UBL3, NLRP3, OBP2A, SLC39A8, OXR1, ELP4, HYCC1, ENOX1, RCAN3, PIAS4, CAMTA1, PTPRM, CRBN, SPATA13, COX7B2, HHLA2, LRBA, RNF13,
CLSTN2, DPYSL3, ABCA13, CDH8, LRPPRC, RAMP3, ADAMTS8, OTOF, CIMIP2C, CLPTM1, SGCZ, PSPH, CERS6, WWOX, CACNA1D, CSE1L, MGMT, DRC8, PTPN22, RYR3, SEMA6D, MICAL2, ANXA10, PKHD1, IMMP2L,
ZFP28, SLC30A8, DPYD, RNF182, LDLRAD4, DGKH

Gene set: speech disorder
A communication disorder that involves difficulty with the act of speech production. (Human Disease Ontology, DOID_92)
Link: http://jjwanglab.org/gwasdb/gwasdb2/gwasdb2/go_trait/DOID:92
